microRNA set: GO0043067 regulation of programmed cell death
Species: Mus musculus
Database: miEAA, miRWalk GO mature

microRNAs (15):
mmu-miR-15a-5p mmu-miR-150-5p mmu-miR-210-3p mmu-miR-449a-5p mmu-miR-195a-5p mmu-miR-340-5p mmu-miR-181a-1-3p mmu-miR-181a-5p mmu-miR-34a-5p mmu-miR-16-5p mmu-miR-30e-5p mmu-miR-34c-5p mmu-miR-9-5p mmu-miR-503-5p mmu-miR-497a-5p
